ZNF101 (zinc finger protein 101)
Homo sapiens, ChEA3 tissue library, upper GI

Content: genes co-expressed with the factor in samples of this tissue

Co-expressed genes (300):
MTATP8P2, CNR2, MYLK3, RSBN1L, VAV1, PGBD2, ZNF480, MTND2P18, PCDHA4, RPS23P9, LSM3P5, MTND2P22, MT-ND4L, HNRNPA1P67, KCNG4, RP11-542C16.2, TRIM45, ZFP42, ACY3, RP11-350E12.5, SIRT4, DACH1, C2orf81, HIC1, AC010287.1,
MTCO3P12, BNIPL, KDM4D, CGNL1, CTAGE15, FRG1CP, DND1, OXTR, RP11-481E4.1, CSRNP2, RBFOX1, GOLT1B, IKZF3, RP4-778K6.1, DPP4, MAPKAPK5, ZNF662, FAM197Y9, RNF39, SSBP1, TRAPPC2, ZNF8, ZSCAN2, RP11-353H3.1, AC083873.4,
MIR1915HG, PNRC1, RPL17P41, MT-ATP8, EXOC5, LRP11, AKAP17A, DNAL4, RPL36AP26, TRIM72, ADRA1A, CD3G, MORC1, PRR23C, ARHGAP22, NPM1P24, ADAM32, PDE12, PRPS1, SLC10A1, SNX15, IMPACT, MOBP, GOLGA2P9, TMEM163,
ZNF483, RPL13AP2, TXNRD2, EXOG, MEIOC, FAR2P3, MARVELD2, RP4-581O6.1, MTND2P8, IGSF22, DHRS1, CLN3, RP11-511H9.3, AC010646.3, HACD1, ARHGAP18, TNFRSF19, UMPS, PKNOX2, LINC02898, PDIA4, LCLAT1, KPNA5, RP3-520B18.1, HNRNPLL,
IGHVII-30-43, RP5-890O15.3, KCNE4, ATP5F1AP10, CRLF3, CTAGE4, ADAMTSL3, TTC7B, NUP155, RPL17P22, RP5-827C21.1, WDR93, SLC36A2, AC007229.3, ZNF91, HSD17B1, GALNT4, RP11-222O23.1, MORC4, TIMM8A, ANGEL2, RP11-401N16.2, CACNA1F, RWDD2A, OR5AM1P,
OGA, PCYT1B, LSM1, RPS6KA5, MARK2P11, SNURF, RP11-286N22.8, REL, UPF3AP3, CTD-2089O24.2, KCNK6, RHOH, AC093106.4, FSIP2, ASB3, CTD-2287O16.1, RP11-402G3.6, CCDC122, FMR1, C2CD3, NUP42, RP1-107N3.2, RBPJP5, LGSN, MTRNR2L3,
TRAPPC12, ZC3H11D, PADI4, SLC22A9, AC093698.1, DDHD1, THOC5, RP11-580J4.1, RSRP1, NACA4P, RP1-199J3.5, BPTF, KIAA1143, TBC1D8B, SLC25A48, FAM106A, SULF1, RP11-570J4.2, TMEM86A, OR4C7P, DPRXP6, ATXN1, NACA2, MRPS15P1, MAB21L3,
SNX8, FBH1, CNKSR3, C2orf92, ZNF831, VAX1, CA5B, PCDHB12, GPR20, PPP2R2D, TMEM187, KCNF1, PSMC1P13, PDZD7, C6orf163, FYRD1, AC008132.13, TPTEP1, RABL2B, LIN54, RP11-12A20.6, SLC9A4, TRAPPC3L, CCDC180, RP11-802H3.1,
RPL31P11, RPL23AP56, GRM3, INO80C, COX18, NFX1, RNF170, CYP46A1, ZNF556, SLCO1A2, TMEM212, AC024082.3, CATSPERD, RP11-252C24.2, CCL5, NLRP3, FOXO1, ZC3H12D, KRTAP4-11, AP4S1, RP4-799G3.1, CARS1P1, LGI1, OR11Q1P, C15orf40,
IK, DCAF4L1, RP11-29O13.1, TUBB4BP4, TRMT9B, SULT1D1P, AKAP11, OR52R1, ZNF396, RP4-552O12.1, RP11-335M9.1, RPS2P45, ADGRD2, SRRM4, CCDC144A, MTND4P25, NIM1K, BCRP2, AHDC1, RPL35AP4, RP1-107N3.1, PRAMEF30P, SELENOI, MTND4LP5, HLA-DQA1,
TLCD2, AP003068.18, CNGA2, ZNF471, SLC35E3, MIPOL1, FBXO15, GABRA6, RP11-72I18.1, CFAP54, PARP15, PAGE1, PDP2, RP11-451J24.1, CFAP69, GAS1, TMEM45A, PRAMEF15, AGBL5, RP11-841C19.4, RPSAP64, CTC-281M20.3, MTO1, OR5A1, KRIT1,
RP11-369G6.2, ZNG1F, CHIC2, RPL5P16, AP1M1, RCC2P3, RP11-665E10.1, NDUFA6, RP11-472F14.4, OR4G3P, METTL8, ZNF713, RPS23P4, MTCYBP6, CTC-311G1.2, PXMP4, DEFT1P2, PABPC1P6, RP11-574F21.3, RAC1P8, CTD-3105H18.5, CA5A, GML, ZNF445, RBM20
